Organism: Homo sapiens
Source: miEAA, GO Annotations indirect mature

microRNAs (29):
- hsa-miR-1-3p
- hsa-miR-1245b-5p
- hsa-miR-1295a
- hsa-miR-1298-5p
- hsa-miR-130a-3p
- hsa-miR-186-5p
- hsa-miR-193b-3p
- hsa-miR-200a-3p
- hsa-miR-206
- hsa-miR-20a-5p
- hsa-miR-218-5p
- hsa-miR-221-3p
- hsa-miR-222-3p
- hsa-miR-23a-3p
- hsa-miR-23a-5p
- hsa-miR-23b-3p
- hsa-miR-3142
- hsa-miR-335-5p
- hsa-miR-342-3p
- hsa-miR-346
- hsa-miR-381-3p
- hsa-miR-4266
- hsa-miR-4524b-3p
- hsa-miR-5704
- hsa-miR-595
- hsa-miR-636
- hsa-miR-648
- hsa-miR-651-5p
- hsa-miR-6888-5p

microRNA set: gap junction channel activity involved in cell communication by electrical coupling (GO:1903763)
